Organism: Canis lupus familiaris
Source: Gene Ontology annotations
Aspect: cellular component
Evidence codes: IBA biological aspect of ancestor; IEA electronic annotation

Genes annotated directly (1):
- GEMIN7 (gem nuclear organelle associated protein 7): part of, IBA; IEA

Further genes annotated to more specific terms (175):
SNRPE, LOC119872759, LOC119866009, LSM10, U2SURP, LOC119866471, SMN, LOC119869445, Canis lupus familiaris (dog) U4 spliceosomal RNA (ENSCAFG00030010470.1, ENSCAFG00040020387.1, ENSCAFG00845015596.1), A0A8I3N3I9, LSM1, LOC119864841, LUC7L, PRPF31, SNRPA, LOC119876667, LOC119873509, LOC119866952, SF3A1, LOC119874365, LOC119867754, GEMIN4, LOC111098242, LOC119872045, LOC119871384,
LOC119873454, LOC119872439, LSM6, PRPF39, SF3B5, LOC119864807, LOC119864049, LOC119869642, LOC119873535, A0A8I3NPH2, Canis lupus familiaris (dog) U4 spliceosomal RNA (ENSCAFG00030010736.1, ENSCAFG00845020531.1), SNRNP48, LOC119866784, Canis lupus familiaris (dog) U4 spliceosomal RNA (ENSCAFG00040006428.1, ENSCAFG00845001091.1), LOC119872764, LOC119869661, PRPF40B, RBMX2, SNRNP40, Canis lupus familiaris (dog) U4 spliceosomal RNA (ENSCAFG00845010241.1), A0A8I3PWT6, LOC119865476, TSSC4, A0A8I3MYH2, SNRPC,
LUC7L3, A0A8I3S9X7, GEMIN6, LSM5, LOC119868623, LOC119867241, LOC119874103, PRPF3, LOC119864074, A0A8I3MN89, MEPCE, LOC119870588, LOC119874741, USP39, LOC100684393, LOC119868701, Canis lupus familiaris (dog) U4 spliceosomal RNA (ENSCAFG00040024354.1, ENSCAFG00845030732.1), LOC119865492, LOC119868680, PRPF18, RBM42, SNRPB, A0A8I3PBR0, LOC609886, A0A8I3Q1Q0,
A0A8I3PBG7, LOC119873522, SNRPF, LOC119869640, A0A8I3NW38, LOC119873150, SNRPA1, EFTUD2, SART1, STRAP, TXNL4B, A0A8I3P279, Canis lupus familiaris (dog) U4 spliceosomal RNA (ENSCAFG00030015098.1, ENSCAFG00030015110.1, ENSCAFG00040009057.1, ENSCAFG00845006766.1), LOC119866954, A0A8I3QC65, LSM11, LOC119873806, SF3B1, LSM7, SNRPG, ZCRB1, SF3B2, SNRNP200, LOC119866782, ZMAT2,
SNRPD2, LOC119867677, GEMIN5, Canis lupus familiaris (dog) U4 spliceosomal RNA (ENSCAFG00030015545.1, ENSCAFG00845021102.1), Canis lupus familiaris (dog) U2 spliceosomal RNA (ENSCAFG00030024001.1, ENSCAFG00040018030.1, ENSCAFG00845015976.1), LOC119869948, LOC119868684, LOC119865469, LOC119868697, Canis lupus familiaris (dog) U4 spliceosomal RNA (ENSCAFG00845013338.1), A0A8I3P4C0, PRPF40A, Canis lupus familiaris (dog) U4 spliceosomal RNA (ENSCAFG00040007190.1, ENSCAFG00845010912.1), A0A8I3N8H4, Canis lupus familiaris (dog) U4 spliceosomal RNA (ENSCAFG00030023841.1, ENSCAFG00845020220.1), A0A8I3Q9G0, GEMIN2, SF3A2, SF3B3, LOC119869641, SART3, LSM3, LOC119866955, LOC119864825, LOC119871695,
DDX20, LOC119868695, Canis lupus familiaris (dog) U4 spliceosomal RNA (ENSCAFG00845018348.1), LUC7L2, LSM8, ARFGEF1, RNPC3, A0A8I3S472, LOC119877638, LOC119869450, LOC119865472, A0A8I3NQJ9, CLNS1A, DDX23, LOC119871734, LOC119872083, LOC119881738, LOC119871727, Canis lupus familiaris (dog) U4 spliceosomal RNA (ENSCAFG00030017028.1, ENSCAFG00845001016.1), SNRNP70, LOC119871735, Canis lupus familiaris (dog) U4 spliceosomal RNA (ENSCAFG00040024160.1, ENSCAFG00845020794.1), SLU7, LOC119879793, LOC119866469,
LOC119869947, LOC119867240, Canis lupus familiaris (dog) U4 spliceosomal RNA (ENSCAFG00030024910.1, ENSCAFG00040002305.1, ENSCAFG00845028032.1), HTATSF1, PRPF8, LOC119864316, A0A8I3P431, PRPF4, TXNL4A, A0A8I3NQD5, LOC119867666, LSM2, LOC119870591, LOC119865261, LOC119868696, LOC119867675, LOC119869449, CD2BP2, SF3A3, Canis lupus familiaris (dog) U4 spliceosomal RNA (ENSCAFG00845028186.1), PRPF6, SF3B4, A0A8I3NSG4, A0A8I3Q5I9, LOC119873529

GO term: Sm-like protein family complex
A protein complex containing members of the Like-Sm family of proteins, which includes both the Sm proteins and the Lsm proteins, and which generally form hexameric or heptameric ring structures which bind to RNA. While some of these ring complexes may form independently of RNA, many only form in association with their target RNA. In addition to Lsm-family proteins, many of these complexes contain additional protein members. Members of this family of complexes include the snRNPs which comprise the majority of the spliceosome. Others are involved in the 5' to 3' degradation pathways of mRNAs in the cytoplasm and of unspliced transcripts in the nucleus, as well as other diverse roles.
Identifier: GO:0120114
Parent terms: is a protein-containing complex
Child terms with annotated genes: small nuclear ribonucleoprotein complex (162); SMN complex (8); pICln-Sm protein complex (13); SMN-Gemin2 complex (1); SMN-Sm protein complex (12); Lsm2-8 complex (3); Lsm1-7-Pat1 complex (8)
